# WNK4 (WNK lysine deficient protein kinase 4)

Organism: Homo sapiens
Source: KEA3, ARCHS4.coexp library
Content: genes co-expressed with the kinase across public RNA-seq samples

Co-expressed genes (300):
AACS, ABCB10P4, ABCC11, ABCC6, ABHD1, ACBD7, ADAMTS4, ADGRD2, AFF3, AFMID, AGO3, AHSG, ANKS4B, AP4S1, ARL17B, ASGR1, ASPSCR1, ATP10B, ATP1A4, BCAM, BCAS4, BCL2L14, BCL2L15, BNIP3P28, BNIP3P37,
BPIFB2, C2CD3, C5AR2, CA5A, CACNA1D, CARD14, CASP16P, CATIP, CATSPERG, CBFA2T2, CCDC142, CCDC200, CCDC24, CCDC27, CCDC57, CCNB3P1, CDK10, CEACAM1, CEACAM22P, CEP104, CEP89, CFAP54, CFAP74, CHST12, CHST6,
CLCN2, CLN3, CNKSR3, CNR2, COL27A1, CREB3L1, CTCFL, CYB5R5, CYP3A43, CYSLTR1, DAND5, DAPK2, DDX50P1, DISP2, DMC1, DUSP9, DYDC1, E2F3P2, EBPL, ECHDC2, EFCAB12, EGFL8, ELMOD3, ELOCP33, EME2,
EPN1, ERBB3, EYS, FAM153CP, FAM177A1, FAM178B, FAM221A, FAM227A, FBLIM1, FBXL18, FN3K, FOXP4, FUT1, FUT2, FUT6, GABPB2, GATAD1, GATD1, GEMIN6, GFOD2, GGT6, GK5, GNRHR2, GRAMD4P3, GRXCR1,
GSG1, GTF2IP7, GTF2IRD2, HCAR1, HEMK1, HERC2P5, HERC2P8, HFE, HINFP, HMGB1P39, HNF4A, HNRNPA1P54, HYKK, IDO2, IHO1, IL17RE, IZUMO1, IZUMO2, KCNG4, KCNJ6, KCNK6, KCTD19, KIF12, KIF6, KIR3DX1,
KLB, KMT5C, L2HGDH, LDHBP1, LINC02210, LPIN3, LRRC36, LRRC57, LRTOMT, LTBR, LY6G5B, MANSC1, MAP3K12, MAPKAPK5, MARVELD3, MCF2L2, METTL21A, METTL2B, MLPH, MOGAT3, MORN3, MPLKIP, MPV17L, MRI1, MRPS17P1,
MSH5, MTCO1P25, MTFMT, MTND4P30, NDUFV3, NEK5, NICN1, NMNAT1, NOS2P3, NPAS2, NPFFR1, NUGGC, NUP214, OCEL1, OLA1P2, OLA1P3, OPA3, OPHN1, OPRD1, OR7D2, OR7E94P, ORC6, P3H1, PCDHGA6, PCSK7,
PDE4C, PDZD7, PEX26, PGBD4, PGPEP1, PI4KAP1, PI4KAP2, PKD1L2, PLCXD1, PLEKHH3, PLEKHM1P1, PLPP2, PLXNA3, POLR2J3, PRAME, PROSER3, PRR19, PRSS27, PRXL2C, PSPN, PTK6, QPCTL, RAD51D, RASGRP3, RBM22P2,
RDH13, RHBG, RILPL1, RNF207, RPLP0P2, RPS6KA5, RPS6P20, SACK1F, SCAMP4, SCAND2P, SCLY, SEMA4G, SFI1, SFXN2, SH2D3A, SHROOM1, SLC27A1, SLC27A5, SLC28A2, SLC35A3, SLC35E3, SLC51A, SLC52A1, SLC60A2, SLC9A4,
SPACA6, SPIRE2, SPRED3, SPRYD4, SSX1, ST3GAL2, STAP2, STMND1, STRC, TAF8, TBXA2R, TCEANC2, TCF23, TLCD2, TMC1, TMC7, TMEM120B, TMEM192, TMEM212, TMEM213, TMEM266, TONSL, TRIM41, TRIM72, TRIM73,
TRPM4, TSLIG3C, TSPAN10, TSSC2, TTC6, TTLL3, USHBP1, USP8, VWA5B1, VWCE, WDPCP, WDR90, WTIP, XKR9, XPNPEP3, ZBTB3, ZBTB8A, ZBTB8B, ZC3H8, ZDHHC24, ZKSCAN3, ZNF169, ZNF26, ZNF283, ZNF320,
ZNF382, ZNF383, ZNF385C, ZNF445, ZNF500, ZNF506, ZNF527, ZNF554, ZNF556, ZNF587, ZNF665, ZNF674, ZNF70, ZNF713, ZNF716, ZNF726, ZNF766, ZNF774, ZNF785, ZNF793, ZNF8, ZNF814, ZNF843, ZNF891, ZYG11A
